# NEUROTICISM

Organism: Homo sapiens
Source: Enrichr library DisGeNET
Set type: genes associated with a disease
Resource: https://www.disgenet.org

Genes (52):
- LXN (latexin)
- HTR1A (5-hydroxytryptamine receptor 1A)
- CHRNA7 (cholinergic receptor nicotinic alpha 7 subunit)
- CNR1 (cannabinoid receptor 1)
- PDE4D (phosphodiesterase 4D)
- SPDEF (SAM pointed domain containing ETS transcription factor)
- NEXMIF (neurite extension and migration factor)
- GAD2 (glutamate decarboxylase 2)
- GPC6 (glypican 6)
- SLC6A4 (solute carrier family 6 member 4)
- CDH23 (cadherin related 23)
- ANKK1 (ankyrin repeat and kinase domain containing 1)
- DBH (dopamine beta-hydroxylase)
- LCE3C (late cornified envelope 3C)
- MAOA (monoamine oxidase A)
- BDNF (brain derived neurotrophic factor)
- CDH17 (cadherin 17)
- DRD2 (dopamine receptor D2)
- MAGI1 (membrane associated guanylate kinase, WW and PDZ domain containing 1)
- CHRNA5 (cholinergic receptor nicotinic alpha 5 subunit)
- NOS1 (nitric oxide synthase 1)
- CLU (clusterin)
- P2RX7 (purinergic receptor P2X 7)
- CAD (carbamoyl-phosphate synthetase 2, aspartate transcarbamylase, and dihydroorotase)
- COMT (catechol-O-methyltransferase)
- L1CAM (L1 cell adhesion molecule)
- SLC6A3 (solute carrier family 6 member 3)
- NKAIN2 (sodium/potassium transporting ATPase interacting 2)
- NRG1 (neuregulin 1)
- MCPH1 (microcephalin 1)
- CDH13 (cadherin 13)
- OXTR (oxytocin receptor)
- MTCL1 (microtubule crosslinking factor 1)
- MTHFR (methylenetetrahydrofolate reductase)
- CNTNAP2 (contactin associated protein 2)
- TPH2 (tryptophan hydroxylase 2)
- DRD4 (dopamine receptor D4)
- OPRM1 (opioid receptor mu 1)
- GABRA6 (gamma-aminobutyric acid type A receptor subunit alpha6)
- NPY (neuropeptide Y)
- TCN1 (transcobalamin 1)
- PENK (proenkephalin)
- DYRK1A (dual specificity tyrosine phosphorylation regulated kinase 1A)
- AR (androgen receptor)
- SNAP25 (synaptosome associated protein 25)
- TFPI (tissue factor pathway inhibitor)
- NR3C2 (nuclear receptor subfamily 3 group C member 2)
- LTA (lymphotoxin alpha)
- PRB1 (proline rich protein BstNI subfamily 1)
- ABO (ABO, alpha 1-3-N-acetylgalactosaminyltransferase and alpha 1-3-galactosyltransferase)
- OXT (oxytocin/neurophysin I prepropeptide)
- APOE (apolipoprotein E)
